Organism: Homo sapiens
Source: Harmonizome dataset Rummagene Transcription Factor Associations 2026
Set type: transcription factor
Association: gene-transcription factor associations from automated text-mining of biomedical literature
Measurement: association by text-mining

Genes (60):
ZSWIM8 PSAP HLA-DPB1 CEBPD S100A6 DDX17 SDC4 ACTB CD74 EIF4B PTMS DAB2 AKT1S1 MAP3K20 XBP1 WNT7B MYH9 NAPSA COQ8A PCDH20 ZFP36L1 ACTA2 TPM2 RAE1 PSMA2
HLA-E GLYATL2 HLA-DRA CYFIP2 ZBTB18 FCGRT CTNNB1 CCDC106 CYB5A HLA-DPA1 SLC34A2 SCUBE2 FHDC1 PFN1 TFIP11 BCAM ITM2B BRI3 APOL3 FTL B2M EEF2 CST3 ZC3H7B TMSB4X
SFTPB MCL1 VIM EEF1B2 MYL9 CD44 SLIT2 DOCK4 IGFBP7 HNRNPDL

Gene set: PMC12486367-Supplementary_Data2.pdf-246-NFIC_NFIC
Study: PMC12486367
